ATXN1L (Homo sapiens): relations recorded in curated interaction databases

ATXN1L interacts with ACO2 (BioGRID) [PMID 16713569]; ACOT7 (BioGRID) [PMID 16713569]; ADORA1 (BioGRID) [PMID 16713569]; AFAP1L2 (BioGRID) [PMID 16713569]; AGXT (IntAct/BioGRID) [PMID 32296183]; ALG13 (BioGRID) [PMID 16713569]; ANKHD1 (BioGRID) [PMID 16713569]; AP1G2 (BioGRID) [PMID 16713569]; AP2M1 (BioGRID) [PMID 16713569]; APBB1 (BioGRID) [PMID 16713569]; AR (IntAct/BioGRID) [PMID 33640491]; ARID5A (IntAct/BioGRID) [PMID 32296183]; ATF1 (BioGRID) [PMID 16713569]; ATXN1 (BioGRID) [PMID 16121196, 16713569]; C1orf94 (IntAct/BioGRID) [PMID 32296183]; CAMSAP2 (BioGRID) [PMID 16713569]; CBFA2T2 (BioGRID) [PMID 16713569]; CDSN (BioGRID) [PMID 32296183]; CHD6 (BioGRID) [PMID 16713569]; CIC (BioGRID) [PMID 29844126, 33115448]; CLASRP (IntAct/BioGRID) [PMID 28514442, 33961781]; COIL (BioGRID) [PMID 16713569]; CTBP1 (BioGRID) [PMID 16713569]; CTBP2 (BioGRID) [PMID 16713569]; CUL4A (BioGRID) [PMID 32235678].
ATXN1L interacts with DAB2 (BioGRID) [PMID 16713569]; DAZAP2 (BioGRID) [PMID 16713569]; DCAF15 (BioGRID) [PMID 33961781]; ELF1 (IntAct/BioGRID) [PMID 35140242]; ELK3 (IntAct/BioGRID) [PMID 35140242]; ELP5 (BioGRID) [PMID 16713569]; EN1 (IntAct/BioGRID) [PMID 35140242]; EPB41L2 (BioGRID) [PMID 16713569]; EPB41L3 (BioGRID) [PMID 16713569]; ERG (IntAct/BioGRID) [PMID 35140242]; ETV7 (IntAct/BioGRID) [PMID 35140242]; FADS2 (BioGRID) [PMID 16713569]; FAM168A (IntAct/BioGRID) [PMID 32296183]; FEV (IntAct/BioGRID) [PMID 35140242]; FOXH1 (IntAct/BioGRID) [PMID 32296183]; FOXL1 (IntAct/BioGRID) [PMID 35140242]; FUS (BioGRID) [PMID 16713569]; GAS7 (BioGRID) [PMID 16713569]; GATA2 (IntAct/BioGRID) [PMID 35140242]; GCM1 (IntAct/BioGRID) [PMID 35140242]; GMEB2 (BioGRID) [PMID 16713569]; GORASP2 (BioGRID) [PMID 16713569]; GPATCH8 (BioGRID) [PMID 16713569]; HGS (BioGRID) [PMID 16713569]; HIVEP1 (BioGRID) [PMID 16713569, 32296183].
ATXN1L interacts with HLX (IntAct/BioGRID) [PMID 32296183]; HNF1A (IntAct/BioGRID) [PMID 35140242]; HNF1B (IntAct/BioGRID) [PMID 35140242]; HSFX1 (BioGRID) [PMID 16713569]; HSFX2 (BioGRID) [PMID 16713569]; IRF4 (IntAct/BioGRID) [PMID 35140242]; KLF16 (IntAct/BioGRID) [PMID 35140242]; KLF3 (IntAct/BioGRID) [PMID 35140242]; KLF5 (IntAct/BioGRID) [PMID 35140242]; KRTAP11-1 (IntAct/BioGRID) [PMID 32296183]; KRTAP13-1 (BioGRID) [PMID 32296183]; KRTAP19-7 (IntAct/BioGRID) [PMID 32296183]; KRTAP21-2 (IntAct/BioGRID) [PMID 32296183]; KRTAP8-1 (IntAct/BioGRID) [PMID 32296183]; LARP4B (IntAct/BioGRID) [PMID 32296183]; LHX3 (IntAct/BioGRID) [PMID 35140242]; LHX6 (IntAct/BioGRID) [PMID 35140242]; MACROH2A1 (BioGRID) [PMID 16713569]; MATN2 (BioGRID) [PMID 16713569]; MBD1 (BioGRID) [PMID 16713569]; MBD6 (BioGRID) [PMID 16713569]; MEIS3 (IntAct/BioGRID) [PMID 32296183]; MEOX2 (BioGRID) [PMID 16713569]; METTL17 (BioGRID) [PMID 16713569]; METTL27 (IntAct/BioGRID) [PMID 32296183].
ATXN1L interacts with MYOZ3 (IntAct/BioGRID) [PMID 32296183]; NBR1 (BioGRID) [PMID 16713569]; NCOR1 (BioGRID) [PMID 16121196]; NCOR2 (IntAct/BioGRID) [PMID 16121196, 21475249]; NFIA (IntAct/BioGRID) [PMID 35140242]; NFIB (IntAct/BioGRID) [PMID 35140242]; NFIC (IntAct/BioGRID) [PMID 35140242]; NFIX (IntAct/BioGRID) [PMID 35140242]; NIT1 (BioGRID) [PMID 16713569]; NTRK1 (BioGRID) [PMID 25921289]; NUTM2F (BioGRID) [PMID 32296183]; PAX2 (IntAct/BioGRID) [PMID 35140242]; PAX6 (IntAct/BioGRID) [PMID 35140242]; PAX7 (IntAct/BioGRID) [PMID 35140242]; PAX8 (IntAct/BioGRID) [PMID 35140242]; PAX9 (IntAct/BioGRID) [PMID 35140242]; PHPT1 (BioGRID) [PMID 16713569]; PICALM (IntAct/BioGRID) [PMID 32296183]; PICK1 (BioGRID) [PMID 16713569]; PRDM1 (IntAct/BioGRID) [PMID 35140242]; PRRC2A (BioGRID) [PMID 16713569]; PRRC2B (BioGRID) [PMID 16713569]; RAD54L2 (BioGRID) [PMID 16713569]; RBFOX1 (IntAct/BioGRID) [PMID 32296183]; RBFOX2 (IntAct/BioGRID) [PMID 16713569, 32296183].
ATXN1L interacts with RBPJ (IntAct) [PMID 21475249]; RBPMS (BioGRID) [PMID 16713569]; RIGI (BioGRID) [PMID 32513696]; RNF123 (BioGRID) [PMID 29676528]; RRAGC (BioGRID) [PMID 16713569]; S100P (BioGRID) [PMID 33961781]; SCAF11 (BioGRID) [PMID 16713569]; SHISA2 (IntAct/BioGRID) [PMID 32296183]; SMARCC2 (BioGRID) [PMID 16713569]; SNRNP40 (BioGRID) [PMID 37689310]; SOX10 (IntAct/BioGRID) [PMID 35140242]; SOX15 (IntAct/BioGRID) [PMID 35140242]; SOX17 (IntAct/BioGRID) [PMID 35140242]; SOX2 (IntAct/BioGRID) [PMID 35140242]; SOX5 (IntAct/BioGRID) [PMID 35140242]; SOX6 (IntAct/BioGRID) [PMID 35140242]; SP7 (IntAct/BioGRID) [PMID 35140242]; SPMIP9 (IntAct/BioGRID) [PMID 32296183]; SREBF1 (BioGRID) [PMID 16713569]; ST6GALNAC6 (BioGRID) [PMID 16713569]; STAC2 (BioGRID) [PMID 16713569]; SUGP2 (BioGRID) [PMID 16713569]; TBR1 (IntAct/BioGRID) [PMID 35140242]; TBX2 (IntAct/BioGRID) [PMID 32296183]; TBXT (IntAct/BioGRID) [PMID 35140242].
ATXN1L interacts with TEAD1 (IntAct/BioGRID) [PMID 35140242]; THY1 (BioGRID) [PMID 16713569]; TIPARP (BioGRID) [PMID 35439318]; TLE3 (BioGRID) [PMID 37689310]; TLE5 (BioGRID) [PMID 16713569]; TLX1 (IntAct/BioGRID) [PMID 35140242]; TLX2 (IntAct/BioGRID) [PMID 35140242]; TLX3 (IntAct/BioGRID) [PMID 35140242]; TMEM25 (BioGRID) [PMID 16713569]; TMEM8B (BioGRID) [PMID 16713569]; TRIP11 (BioGRID) [PMID 16713569]; UNKL (IntAct/BioGRID) [PMID 32296183]; USP54 (IntAct/BioGRID) [PMID 16713569, 32296183]; YPEL3 (BioGRID) [PMID 32296183]; YWHAH (IntAct/BioGRID) [PMID 28514442, 33961781]; YY1AP1 (BioGRID) [PMID 16713569]; ZBTB18 (IntAct/BioGRID) [PMID 28514442, 33961781]; ZBTB32 (IntAct/BioGRID) [PMID 32296183]; ZC3H7B (BioGRID) [PMID 16713569]; ZSWIM8 (BioGRID) [PMID 16713569].